# SOX6 (SRY-box transcription factor 6)

Organism: Homo sapiens
Source: ChEA3 tissue library, osteoblast
Content: genes co-expressed with the factor in samples of this tissue

Co-expressed genes (300):
KDM1B, KAZN, KLHL42, PABIR1, RP11-266L9.3, ZMYND11, IVNS1ABP, ADAMTS2, RP11-266L9.6, KCND3, SCML2P2, RAB30, ARHGAP21, STK17A, VPS36, GUCY1B1, AUTS2, ROCK2, ANKRD50, SDC2, MAP1B, CYTH3, ALCAM, TMOD2, ZNF664,
KIAA1217, PARVA, GHR, ZFP69, AKT3, TIMP2, ZNF621, JAK2, TMEM43, TEAD1, SEPTIN11, RAB11FIP2, RANBP9, C11orf87, STAG1, PAX1, RAB23, PRRX1, ARHGEF10, ZNF532, NOD1, ID4, DNAH10OS, DLX5, SLC1A4,
HEATR5A, DPY19L3, CTTNBP2NL, GMDS, SH3RF3, PRR5L, PEAK1, LURAP1L, NEO1, USP25, DOK6, SGCD, ZNF507, ARHGAP23, KRAS, ALDH1L2, CPQ, ABLIM1, ATP5PBP5, HS6ST1, PAPSS1, PHF20, CNTNAP2, BACH2, GSK3B,
SGMS2, INSYN1, PSAT1, ZNF25, KLF3, PTPN21, UGDH, GNAQ, CDC42BPA, DESI2, EIF4E3, PTPRG, TMEM168, ARHGAP17, HIVEP1, OLFML3, ENAH, CRTC3, CTBP2, ZIC4, MMP16, WASF2, GALNT1, MDFIC, CCSER2,
KIF28P, PLXNA2, BPGM, CXXC5, CMKLR1, HEY2, NPR3, FAT4, CAMKK2, KCNMB2, XPOT, TSEN15, SIPA1L1, TFCP2, CAMSAP2, WIPF1, PLCB1, PRKD3, IDE, GABPA, DACT1, UBTD2, MSRB3, ZBED3, PRDM2,
HGSNAT, PALM2AKAP2, JAG1, TSTD2, LRRC8D, UBE2D4, LATS1, VCAN, DIP2C, PAFAH1B1, SPECC1L, ZNF565, ITGA9, SESTD1, FZD7, SLC36A1, SCYL2, EYA2, NAP1L3, ROCK1, PIEZO2, KIAA0232, MAPK1, AFAP1, TGFBR1,
SLAIN2, ZNF454, OTUD7A, RP11-835E18.4, MBNL1, ATF7, ANK2, GUCY1A1, COG5, KLHL20, OLFML1, EDNRA, RALGAPB, HEMK2, CNKSR2, RWDD4, ZC3H12B, PLPP3, AZIN1, PODN, RDX, OLFML2A, FLRT3, PPIC, DLG3,
SSPN, IL17D, DGKI, C1QTNF3, GUF1, HYCC1, IGF1R, TTLL1, SOS2, SMIM14, MTMR9, FBXO11, ZNF521, ARMCX2, SLC5A9, CA6, PABPC5, MAP1A, SLC12A6, GAREM1, TCEA1, ZNF449, RAD50, KIDINS220, GNB4,
YAP1, DSTN, FHIP2A, HIPK1, NEK1, COL1A1, CCN2, GUCY2C, PCDHB7, TSSK5P, WASF1, ELMO2, C22orf23, GPCPD1, VN1R83P, CDR2, XPR1, INO80, ECM2, MMGT1, TMEM117, PGAP1, TTC28, HMCN1, COPZ2,
ATP11A, CHRD, CYYR1, LHFPL2, EYA4, CEP290, RADIL, S100P, KLHL9, PDZD8, FAM120A, CYP27C1, BMPR2, MYLK4, MDGA1, PTGER4, PIGK, SCCPDH, LRRC37A6P, RC3H2, PCDHB15, RIMKLB, BMS1P3, STX2, TRIB2,
ARSB, SLC37A3, ENOX2, POU6F1, BACE1, FSTL1, LIMA1, AMACR, ZSCAN21, TMX3, SLC30A4, HDAC4, DICER1, LPGAT1, SLC38A1, HSPG2, SEC63, FERMT2, TMOD3, CHPT1, ZBTB14, ZNF592, POPDC1, SYNJ1, PLCE1,
SGMS1, CRYAB, SLC12A1, NR2C2, NFE2L2, RIMOC1, ACVR1, MAN1A2, HSPB2, KIF1B, NGEF, FPGT, AGTPBP1, POGK, SLC1A7, NBPF1, NHSL2, NFATC1, FCF1P2, ELN, EPC2, CDC50B, KPNA3, PLBD1, TGFB3
